Organism: Canis lupus familiaris
Source: Gene Ontology annotations
Aspect: biological process
Evidence codes: IBA biological aspect of ancestor; IEA electronic annotation

Genes annotated directly (1):
- FAH (fumarylacetoacetate hydrolase): involved in, IBA; IEA

GO term: homogentisate catabolic process
The chemical reactions and pathways resulting in the breakdown of homogentisate.
Identifier: GO:1902000
Synonyms: homogentisate breakdown; homogentisate catabolism; homogentisate degradation
Parent terms: is a phenol-containing compound catabolic process; is a benzene-containing compound metabolic process; is a monocarboxylic acid catabolic process
